Organism: Sus scrofa
Source: Gene Ontology annotations
Aspect: biological process
Evidence codes: IBA biological aspect of ancestor; IEA electronic annotation; ISS sequence or structural similarity

Genes annotated directly (3):
- MDM2 (MDM2 proto-oncogene): involved in, IBA; IEA
- DUSP3 (dual specificity phosphatase 3): involved in, IBA; IEA
- CCDC57 (coiled-coil domain containing 57): involved in, IBA

Genes annotated directly: involved in, IEA (12):
ASNS, FOXA1, HSF1, MEIS2, NKX3-1, PKN2, PRKCA, RPS6KB1, SPHK1, TAL1, USP2, USP22

Genes annotated directly: involved in, ISS (5):
AURKA APP STAT5B STAT5A BIRC5

Further genes annotated to more specific terms (51):
- CDK4 (cyclin dependent kinase 4)
- LOC110259300
- SASS6 (SAS-6 centriolar assembly protein)
- RAB11A (RAB11A, member RAS oncogene family)
- CCND2 (cyclin D2)
- STOX1 (storkhead box 1)
- RRM1 (ribonucleotide reductase catalytic subunit M1)
- SKA1 (spindle and kinetochore associated complex subunit 1)
- STIL (STIL centriolar assembly protein)
- CDC25C
- ADAM17 (ADAM metallopeptidase domain 17)
- DBF4B (DBF4 zinc finger B)
- VPS4B (vacuolar protein sorting 4 homolog B)
- TFDP1 (transcription factor Dp-1)
- PLK1 (polo like kinase 1)
- DTL (denticleless E3 ubiquitin protein ligase homolog)
- ANAPC5 (anaphase promoting complex subunit 5)
- CDC23
- DDX3X (DEAD-box helicase 3 X-linked)
- KMT2E (lysine methyltransferase 2E (inactive))
- ANAPC11 (anaphase promoting complex subunit 11)
- FBXO5 (F-box protein 5)
- LSM10 (LSM10, U7 small nuclear RNA associated)
- RPTOR (regulatory associated protein of MTOR complex 1)
- AIF1 (allograft inflammatory factor 1)
- EIF4G1 (eukaryotic translation initiation factor 4 gamma 1)
- RAD51C (RAD51 paralog C)
- MAD2L1BP (MAD2L1 binding protein)
- PPP1R10 (protein phosphatase 1 regulatory subunit 10)
- MBLAC1 (metallo-beta-lactamase domain containing 1)
- CPAP (centrosome assembly and centriole elongation protein)
- RGCC
- NSMCE2 (NSE2 (MMS21) homolog, SMC5-SMC6 complex SUMO ligase)
- RB1 (RB transcriptional corepressor 1)
- LSM11 (LSM11, U7 small nuclear RNA associated)
- CDC16
- MTBP (MDM2 binding protein)
- CDC7
- CCNE1 (cyclin E1)
- CUL3 (cullin 3)
- SKA3 (spindle and kinetochore associated complex subunit 3)
- CCND1 (cyclin D1)
- CCND3 (cyclin D3)
- FGF10 (fibroblast growth factor 10)
- UBE2C (ubiquitin conjugating enzyme E2 C)
- HES1 (hes family bHLH transcription factor 1)
- CDK1 (cyclin dependent kinase 1)
- ANAPC7 (anaphase promoting complex subunit 7)
- ADAMTS1 (ADAM metallopeptidase with thrombospondin type 1 motif 1)
- CDC25A
- CCNE2 (cyclin E2)

GO term: positive regulation of mitotic cell cycle
Any process that activates or increases the rate or extent of progression through the mitotic cell cycle.
Identifier: GO:0045931
Synonyms: positive regulation of mitotic cell cycle progression; positive regulation of progression through mitotic cell cycle; up regulation of progression through mitotic cell cycle; up-regulation of progression through mitotic cell cycle; upregulation of progression through mitotic cell cycle
Parent terms: is a regulation of mitotic cell cycle; is a positive regulation of cell cycle
Regulates: positively regulates mitotic cell cycle
Child terms with annotated genes: positive regulation of mitotic cell cycle, embryonic (1); positive regulation of mitotic cell cycle phase transition (50); negative regulation of mitotic DNA damage checkpoint (1)
